GO term: iron ion binding
Species: Drosophila melanogaster
Database: Gene Ontology annotations
Description: Binding to an iron (Fe) ion.
Identifier: GO:0005506
Synonyms: iron binding
Parent terms: is a transition metal ion binding
Child terms with annotated genes: ferrous iron binding (10); ferric iron binding (4)
Aspect: molecular function
Evidence codes: IBA biological aspect of ancestor; IDA direct assay; IEA electronic annotation; IMP mutant phenotype; ISM sequence model; ISS sequence or structural similarity

Genes annotated directly (8):
- CG30022 (uncharacterized protein): enables, ISS
- Hph (HIF prolyl hydroxylase): enables, IEA; ISM PMID:11598268
- Tsf3 (Transferrin 3): enables, ISS
- Zip99C (Zinc/iron regulated transporter-related protein 99C): enables, IMP PMID:31229649
- Tsf2 (Transferrin 2): enables, IDA PMID:20935638
- Tsf1 (Transferrin 1): enables, ISS
- glob1 (globin 1): enables, IDA PMID:12048208
- NO66 (Nucleolar protein 66): enables, ISS; IEA

Genes annotated directly: enables, IEA (142):
Cyp12c1, AOX1, CG32500, Cyp6d2, Cyp4ae1, Cyp6w1, Cyp4ac2, AlkB, IscU, Cyp6a17, Cyp317a1, PH4alphaNE3, Cyp301a1, Cyp18a1, AOX2, ple, Cyp12d1-p, phtm, Cyp6a2, CG34345, spo, Cyp313a4, Cyp6t1, CG11162, dib,
Tmlh, Cyp9b1, Cyp4s3, Cyp4p1, CG33093, Cyp313a1, Cyp6a16, Cyp6a13, Cyp313a5, CG11828, Cyp12b2, Cyp305a1, Cyp4d2, CG31016, AOX3, Cyp4p3, Cyp6a22, Cyp309a1, Cyp4e1, Cyp4e3, PH4alphaNE2, Cyp28a5, Cyp318a1, Cyp49a1, PH4alphaMP,
Cyp6a23, spok, PH4alphaPV, CG18749, Cyp4d1, CG31524, Cyp4ac3, CG1998, Cyp12a4, CG32857, Cyp6a20, PH4alphaSG2, Adi1, CG31013, Cyp309a2, PH4alphaEFB, Cyp304a1, sad, CG18231, Cyp6v1, Cyp312a1, CG17807, Cyp311a1, Cyp308a1, Cyp4c3,
Cyp12a5, Cyp4g15, Cyp303a1, Cyp6d4, Cyp6a9, nemy, CG18233, Cyp4d21, Cyp12d1-d, Cyp4d14, Cyp6a18, Cyp4ad1, Cyp28d2, Cyp9h1, CG33502, sud1, CG4174, Cyp4e2, Cyp12e1, Cyp6g1, CG33099, Cyp313a2, CG5346, CG18234, Cyp6a21,
Cyp4g1, Cyp4p2, CG9674, CG6144, CG15864, CG1275, Cyp4d8, AOX4, rdgC, Cyp28c1, CG32201, CG32199, CG9698, CG15539, Cyp313a3, Cyp6t3, Cyp4d20, PH4alphaNE1, Cyp9b2, ry, Cyp9c1, shd, Cyp4aa1, Cyp6a14, PH4alphaSG1,
Cyp6a19, Cyp9f3, Miox, Cyp6g2, Hn, CG5493, Cyp316a1, Cyp6a8, Cyp313b1, Cyp9f2, Cyp28d1, Cyp6d5, Trhn, Plod, Cyp310a1, Cyp4ac1, Cyp6u1

Genes annotated directly: enables, IBA (11):
CG9743, CG8630, CG15531, Dph3, Fad2, Desat2, pix, Dph4, Desat1, CG13623, CG9747

Further genes annotated to more specific terms (5):
Fer1HCH, Fer2LCH, Fer3HCH, fh, JMJD7
